Organism: Xenopus laevis
Source: Alliance of Genome Resources disease annotations
Evidence codes: IEA electronic annotation

Associated genes (21):
- arhgap28.L (Rho GTPase activating protein 28 L homeolog): marker via orthology, IEA based on ARHGAP28 (Hsa)
- arhgap28.S (Rho GTPase activating protein 28 S homeolog): marker via orthology, IEA based on ARHGAP28 (Hsa)
- epb41l3.L (erythrocyte membrane protein band 4.1-like 3 L homeolog): marker via orthology, IEA based on EPB41L3 (Hsa)
- hgf.L (hepatocyte growth factor L homeolog): marker via orthology, IEA based on HGF (Hsa)
- hgf.S (hepatocyte growth factor S homeolog): marker via orthology, IEA based on HGF (Hsa)
- kmt2d.L (lysine methyltransferase 2D L homeolog): marker via orthology, IEA based on KMT2D (Hsa)
- kmt2d.S (lysine methyltransferase 2D S homeolog): marker via orthology, IEA based on KMT2D (Hsa)
- mn1.L: implicated via orthology, IEA based on MN1 (Hsa)
- mn1.S: implicated via orthology, IEA based on MN1 (Hsa)
- mtrr.L (5-methyltetrahydrofolate-homocysteine methyltransferase reductase L homeolog): implicated via orthology, IEA based on MTRR (Hsa)
- nf2.L (NF2, moesin-ezrin-radixin like (MERLIN) tumor suppressor L homeolog): implicated via orthology, IEA based on NF2 (Hsa)
- nf2.S (NF2, moesin-ezrin-radixin like (MERLIN) tumor suppressor S homeolog): implicated via orthology, IEA based on NF2 (Hsa)
- smarcb1.L (SWI/SNF related BAF chromatin remodeling complex subunit B1 L homeolog): implicated via orthology, IEA based on SMARCB1 (Hsa)
- smarcb1.S (SWI/SNF related BAF chromatin remodeling complex subunit B1 S homeolog): implicated via orthology, IEA based on SMARCB1 (Hsa)
- smarce1.L (SWI/SNF related BAF chromatin remodeling complex subunit E1 L homeolog): implicated via orthology, IEA based on SMARCE1 (Hsa)
- smarce1.S (SWI/SNF related BAF chromatin remodeling complex subunit E1 S homeolog): implicated via orthology, IEA based on SMARCE1 (Hsa)
- spon2.L (spondin 2, extracellular matrix protein L homeolog): marker via orthology, IEA based on SPON2 (Hsa)
- spon2.S (spondin 2, extracellular matrix protein S homeolog): marker via orthology, IEA based on SPON2 (Hsa)
- xrcc1.L (X-ray repair complementing defective repair in Chinese hamster cells 1 L homeolog): implicated via orthology, IEA based on XRCC1 (Hsa)
- xrcc1.S (X-ray repair complementing defective repair in Chinese hamster cells 1 S homeolog): implicated via orthology, IEA based on XRCC1 (Hsa)
- xrcc3.L (X-ray repair complementing defective repair in Chinese hamster cells 3 L homeolog): implicated via orthology, IEA based on XRCC3 (Hsa)

Further genes annotated to more specific terms (6):
- pdgfb.L (platelet derived growth factor subunit B L homeolog)
- pdgfb.S (platelet derived growth factor subunit B S homeolog)
- pten.L (phosphatase and tensin homolog L homeolog)
- sufu.L (SUFU negative regulator of hedgehog signaling L homeolog)
- sufu.S (SUFU negative regulator of hedgehog signaling S homeolog)
- pten.S (phosphatase and tensin homolog S homeolog)

Disease: meningioma
A central nervous system cancer that are manifested in the central nervous system and arise from the arachnoid cap cells of the arachnoid villi in the meninges.
Identifier: DOID:3565
Synonyms: meningiomas; meningiomatoses; meningiomatosis; meningothelial cell tumor; multiple meningioma; multiple meningiomas
Parent terms: is a central nervous system cancer; is a Nerve Tissue Neoplasms; is a Vascular Tissue Neoplasms; is a Meningeal Neoplasms
Child terms with annotated genes: familial meningioma (12)
